Set: PMC11055915__F4
Species: Homo sapiens
Database: Harmonizome dataset PFOCR Pathway Figure Associations 2024
Description: Mitochondrial quality control regulates cell death induced by copper and iron (Pathway Figure Optical Character Recognition, )
Study: PMC11055915
Link: https://pfocr.wikipathways.org/figures/PMC11055915__F4.html
Set type: pathway
Association: protein-pathway associations extracted from figures in published literature
Measurement: association by literature curation

Genes (16):
ACSL4, DLAT, FAS, FDX1, FES, GPX4, GSDMD, LPCAT3, MFN1, MFN2, MLKL, NLRP3, PDC, RIPK1, RIPK3, TRADD
